Organism: Xenopus laevis
Source: Gene Ontology annotations
Aspect: biological process
Evidence codes: IEA electronic annotation

Genes annotated directly (1):
- atrx.L (ATRX chromatin remodeler L homeolog): acts upstream of or within, IEA

Further genes annotated to more specific terms (7):
- ddx4.L (DEAD-box helicase 4 L homeolog)
- setdb1.L (SET domain bifurcated 1 L homeolog)
- suv39h1.L (suppressor of variegation 3-9 homolog 1 L homeolog)
- tdrd5.L (tudor domain containing 5 L homeolog)
- hat1.S (histone acetyltransferase 1 S homeolog)
- setdb1.S (SET domain bifurcated 1 S homeolog)
- hat1.L (histone acetyltransferase 1 L homeolog)

GO term: constitutive heterochromatin formation
The compaction of chromatin into heterochromatin, a conformation that is refractory to transcription and in that involves the methylation of histone H3K9. Constitutive heterochromatin cannot be converted back to euchromatin, the transcriptionally-active conformation.
Identifier: GO:0140719
Synonyms: constitutive heterochromatin assembly
Parent terms: is a heterochromatin formation
Child terms with annotated genes: DNA methylation-dependent constitutive heterochromatin formation (4); pericentric heterochromatin formation (1); subtelomeric heterochromatin formation (2); transposable element silencing by heterochromatin formation (4)
